# Ee, Gut

Organism: Drosophila melanogaster
Source: singleCellBase
Tissue: Gut

Markers, PMID 31915294 (2):
- AstA (Allatostatin A)
- pros (prospero)

Markers, PMID 31915294 (2):
NPF pros

Markers, PMID 31915294 (2):
AstC pros

Subtypes: AstA-EE; NPF-EE; AstC-EE
Papers: A cell atlas of the adult Drosophila midgut
